Organism: Escherichia coli K-12
Source: Gene Ontology annotations
Aspect: biological process
Evidence codes: EXP inferred from experiment; IBA biological aspect of ancestor; IEA electronic annotation

Genes annotated directly (2):
- ltaE (low-specificity L-threonine aldolase): acts upstream of or within, EXP PMID:9692922 | involved in, IBA
- glyA (serine hydroxymethyltransferase): involved in, IEA; IBA

GO term: glycine biosynthetic process
The chemical reactions and pathways resulting in the formation of glycine, aminoethanoic acid.
Identifier: GO:0006545
Synonyms: glycine anabolism; glycine biosynthesis; glycine formation; glycine synthesis
Parent terms: is a glycine metabolic process; is a serine family amino acid biosynthetic process; is a proteinogenic amino acid biosynthetic process
